Gene set: BL5619 (DAXX)
Species: Homo sapiens
Database: Harmonizome dataset NURSA Protein Complexes
Set type: protein complex
Association: protein-protein complex associations by identification of protein in complex recovered using IP-MS
Measurement: protein complex by immuno-precipitation followed by mass spectrometry

Genes (353):
ACTB, ACTC1, ACTG1, ACTG2, ACTL6A, ADD1, ADD2, ADD3, ADNP, AHSA1, AIMP2, ALDOA, ALYREF, ANP32A, ANP32B, ANP32E, ARHGAP1, ARID2, ASF1B, ATRX, ATXN10, AVEN, BANP, BAZ1B, BRIX1,
BZW1, CAND1, CASP3, CBX3, CCT6A, CCT8, CDC5L, CDSN, CHAMP1, CHD4, CKAP5, CRBN, CSE1L, CSNK2A1, CSNK2A2, CSNK2B, CSTA, CUTA, DARS1, DAXX, DCD, DDB1, DDX17, DDX21, DDX23,
DDX39A, DDX3X, DDX5, DDX50, DDX52, DHX9, DIDO1, DKC1, DNAJA1, DNM1L, DNM2, DSG1, DSP, EEF1A1, EEF1A2, EFHD2, EFR3B, EFTUD2, EIF4A1, EIF4A2, EIF4A3, EIF4G1, ELOB, ELOC, ENO1,
EP400, EPRS1, ETNK2, EXOSC1, EXOSC10, EXOSC2, EXOSC6, EXOSC7, EXOSC8, EXOSC9, FASN, FEN1, FHL2, FHL3, FLNA, FOCAD, GAPDH, GAPVD1, GATAD2A, GCN1, GPI, GTF2I, GTF2IRD1, GTF3C1, GTF3C2,
GTF3C5, H1-10, H1-3, H2AC7, H2AC8, H2BC10, H4C1, H4C16, HAT1, HCFC1, HDAC1, HNRNPA1, HNRNPAB, HNRNPC, HNRNPD, HNRNPK, HNRNPR, HNRNPU, HNRNPUL2, HRNR, HSP90AA1, HSP90AB1, HSP90B1, HSPA1A, HSPA1B,
HSPA1L, HSPA2, HSPA5, HSPA6, HSPA8, HSPB1, HSPD1, HTATSF1, IARS1, ILF2, ILF3, IPO5, IQGAP1, JUP, KARS1, KATNA1, KATNAL1, KATNB1, KATNBL1, KHSRP, KIF5C, KLHDC10, KPNA1, KPNB1, LARS1,
LDHA, LMNA, LRPAP1, LRRC1, MAD1L1, MAP2K1, MARS1, MATR3, MDC1, MKI67, MORF4L1, MORF4L2, MRGBP, MTREX, MYH9, MYO1D, NAP1L1, NAP1L4, NASP, NDRG1, NELFB, NFIB, NHP2, NIBAN2, NOLC1,
NOP58, NPM1, NUCLEOLIN, NUDC, NUMA1, OXSR1, P4HB, PARP1, PCBP1, PCBP2, PCMT1, PDCD6IP, PDXDC1, PEBP1, PFKP, PGAM1, PGK1, PHGDH, PKM, PLRG1, POGZ, POLR1G, PPIA, PRDX1, PRDX2,
PRKDC, PRPF19, PRPF31, PRPF4, PRPF8, PRRC2C, PSIP1, PSMC2, PSME3, PTBP1, PTPRE, PUF60, PWP2, RARS1, RAVER1, RBBP4, RBM39, RBMXL1, RCC2, RCOR1, RFC1, RFC2, RFC3, RFC4, RFC5,
RIF1, RNH1, RPA1, RPL10, RPL10A, RPL11, RPL13, RPL13A, RPL14, RPL15, RPL17P39, RPL18, RPL19, RPL21, RPL22, RPL23A, RPL24, RPL26, RPL27A, RPL29, RPL3, RPL30, RPL31, RPL4, RPL5,
RPL6, RPL7, RPL7A, RPL8, RPL9, RPLP0, RPLP1, RPLP2, RPS11, RPS13, RPS14, RPS15, RPS16, RPS18, RPS2, RPS23, RPS24, RPS25, RPS26, RPS27A, RPS28, RPS3, RPS3A, RPS4X, RPS4Y1,
RPS6, RPS7, RPS8, RPS9, RPSA, RSL1D1, RUVBL1, RUVBL2, S100A9, SCAF4, SEPTIN10, SEPTIN2, SEPTIN6, SEPTIN7, SEPTIN8, SEPTIN9, SETD1A, SF3B1, SKIC2, SKIC3, SMARCA1, SMARCA5, SMARCC2, SMC2, SNRNP200,
SNRNP40, SNRPA1, SNRPB2, SNRPD2, SNRPD3, SNRPE, SPTAN1, SQSTM1, SRP14, SRSF7, SUMO2, SUPT16H, SYNCRIP, TARDBP, TBC1D20, TBL3, TCOF1, TKT, TOP1, TOP2A, TOP2B, TP53BP1, TPR, TRDMT1, TRIM21,
TRIM27, TRIM28, TRIP13, TSR1, TUBA1B, TUBA1C, TUBA3E, TUBA4A, TUBB, TUBB2A, TUBB4B, TUBB6, TUBB7P, U2AF1, U2AF2, UBE2S, UBTF, UPF3B, USP39, USP7, UTP18, VIM, WDR36, WDR5, XPO5,
XRCC5, XRCC6, YBX1
